Organism: Drosophila melanogaster
Source: FlyEnrichr library GO Biological Process 2018
Set type: genes annotated to a Gene Ontology biological process

Genes (10):
- mre11 (meiotic recombination 11)
- Nthl1 (Nth-like DNA glycosylase 1)
- Ogg1 (8-oxoguanine DNA glycosylase)
- PolD1 (DNA polymerase delta subunit 1)
- PolE1 (DNA polymerase epsilon subunit 1)
- RecQ4 (RecQ4 helicase)
- RPA3 (Replication protein A3)
- Rrp1 (Recombination repair protein 1)
- Xpac (Xeroderma pigmentosum group A-like)
- XRCC1 (XRCC1)

Gene set: base-excision repair (GO:0006284)
